Organism: Caenorhabditis elegans
Source: WormEnrichr library GO Molecular Function 2018
Set type: genes annotated to a Gene Ontology molecular function

Genes (66):
epg-7, crp-1, cyb-2.2, yap-1, cye-1, mig-2, aakb-1, mex-6, aap-1, par-2, cdf-1, wrm-1, unc-16, hmp-2, cyb-2.1, epg-9, W05G11.2, rho-1, cdc-48.3, cdk-1, Y71H2AM.12, sel-10, let-756, strd-1, T12C9.7,
pmk-3, abi-1, mel-26, cyb-1, axl-1, chw-1, scpl-1, mdf-1, tir-1, goa-1, Y71G12B.27, aakb-2, unc-22, daf-2, pptr-1, atg-13, cks-1, cyb-3, tpxl-1, mak-1, mex-5, unc-15, cdc-42, egg-5, egl-2,
egg-4, gck-3, mlk-1, cya-2, F37A4.2, msh-2, zen-4, cyd-1, spd-2, unc-14, gsy-1, shc-1, let-60, pop-1, cya-1, nmy-2

Gene list: kinase binding (GO:0019900)
